Kwoniella mangroviensis CBS 10435: curated Gene Ontology annotations
Source: UniProt-GOA
Evidence codes: IDA direct assay

DNA (cytosine-5-)-methyltransferase activity (molecular function, GO:0003886)
- L486_05334 (DNA (cytosine-5-)-methyltransferase): enables, IDA PMID:31955845
